Organism: Candida dubliniensis CD36
Source: Gene Ontology annotations
Aspect: biological process
Evidence codes: IEA electronic annotation

Genes annotated directly (1):
- HUT1 (Hut1p): acts upstream of or within, IEA

GO term: UDP-glucose transmembrane transport into endoplasmic reticulum
The directed movement of UDP-glucose from cytosol to endoplasmic reticulum.
Identifier: GO:0120112
Parent terms: is a UDP-glucose transmembrane transport; is a cytosol to endoplasmic reticulum transport
